ANXA8 (Homo sapiens): relations recorded in MSigDB transcription factor motif sets

ANXA8 has its expression controlled by CBFA2T2; CBFA2T3; MYOD1; POU2F1; REPIN1; RUNX1; TCF12; TCF3; TFAP4; TFCP2; UBP1.